Organism: Nakaseomyces glabratus CBS 138
Source: Gene Ontology annotations
Aspect: molecular function
Evidence codes: IEA electronic annotation

Genes annotated directly (1):
- GPX2: enables, IEA

GO term: thioredoxin peroxidase activity
Catalysis of the reaction: [thioredoxin]-dithiol + H2O2 = [thioredoxin]-disulfide + H2O.
Identifier: GO:0008379
Synonyms: thiol peroxidase activity; TPx activity; TrxPx activity
Parent terms: is a thioredoxin-dependent peroxiredoxin activity
